dilated cardiomyopathy 1FF
Homo sapiens, Rat Genome Database disease ontology annotations

A dilated cardiomyopathy that has material basis in mutation in the TNNI3 gene on chromosome 19q13.42.

Identifier: DOID:0110459
Synonyms: CMD1FF
Parent terms: is a monogenic disease; is a dilated cardiomyopathy
Evidence codes: EXP inferred from experiment; IAGP association of genotype and phenotype

Genes annotated directly (1):
- TNNI3 (troponin I3, cardiac type): EXP from CTD; IAGP from ClinVar; IAGP from OMIM; 8 more
